increased hepatocyte apoptosis
Mus musculus (genes given as human orthologs), Harmonizome dataset MPO Gene-Phenotype Associations

increase in the number of hepatocytes undergoing programmed cell death (Mammalian Phenotype Ontology, MP_0003887)

Link: http://www.informatics.jax.org/searches/Phat.cgi?id=MP:0003887
Set type: phenotype
Association: gene-phenotype associations from phenotyping studies of knockout mice
Measurement: association by various assays depending on phenotype

Genes (38):
- EPOR (erythropoietin receptor)
- NR1H4 (nuclear receptor subfamily 1 group H member 4)
- RGN (regucalcin)
- ENTPD5 (ectonucleoside triphosphate diphosphohydrolase 5)
- EPO (erythropoietin)
- NCOA5 (nuclear receptor coactivator 5)
- TNIP1 (TNFAIP3 interacting protein 1)
- SUMF1 (sulfatase modifying factor 1)
- VASN (vasorin)
- MAP2K4 (mitogen-activated protein kinase kinase 4)
- CCR2 (C-C motif chemokine receptor 2)
- SLC20A1 (solute carrier family 20 member 1)
- FAIM (Fas apoptotic inhibitory molecule)
- RB1CC1 (RB1 inducible coiled-coil 1)
- SOD2 (superoxide dismutase 2)
- CBS (cystathionine beta-synthase)
- LDLR (low density lipoprotein receptor)
- MYCN (MYCN proto-oncogene, bHLH transcription factor)
- IKBKB (inhibitor of nuclear factor kappa B kinase subunit beta)
- ERCC1 (ERCC excision repair 1, endonuclease non-catalytic subunit)
- IL6R (interleukin 6 receptor)
- IL10 (interleukin 10)
- SEC61A1 (SEC61 translocon subunit alpha 1)
- IQGAP2 (IQ motif containing GTPase activating protein 2)
- RELA (RELA proto-oncogene, NF-kB subunit)
- GLMP (glycosylated lysosomal membrane protein)
- IGFBP1 (insulin like growth factor binding protein 1)
- ADAR (adenosine deaminase RNA specific)
- POLB (DNA polymerase beta)
- SELENOP (selenoprotein P)
- IKBKG (inhibitor of nuclear factor kappa B kinase regulatory subunit gamma)
- CTNNB1 (catenin beta 1)
- NCOA6 (nuclear receptor coactivator 6)
- TIMP3 (TIMP metallopeptidase inhibitor 3)
- XBP1 (X-box binding protein 1)
- NFE2L2 (NFE2 like bZIP transcription factor 2)
- RBCK1 (RANBP2-type and C3HC4-type zinc finger containing 1)
- JUN (Jun proto-oncogene, AP-1 transcription factor subunit)
